Organism: Gallus gallus
Source: miRDB v6.0
Method: targets predicted by MirTarget, scored from 50 to 100; a score above 80 is most likely real

Predicted targets, score 80 to 90 (52):
- HSDL1 (hydroxysteroid dehydrogenase like 1)
- SLC9A3 (solute carrier family 9 member A3)
- SLC5A1 (solute carrier family 5 member 1)
- UBE2B (ubiquitin conjugating enzyme E2 B)
- RPS6KA3 (ribosomal protein S6 kinase A3)
- ENOX1 (ecto-NOX disulfide-thiol exchanger 1)
- FLI1 (Fli-1 proto-oncogene, ETS transcription factor)
- TBL1XR1 (transducin beta like 1X receptor 1)
- CNDP2 (CNDP dipeptidase 2 (metallopeptidase M20 family))
- CDC42BPA (CDC42 binding protein kinase alpha)
- COL15A1 (collagen type XV alpha 1 chain)
- VSTM2A (V-set and transmembrane domain containing 2A)
- BMPR2 (bone morphogenetic protein receptor type 2)
- WDR60 (WD repeat domain 60)
- CREBRF (CREB3 regulatory factor)
- LNPK (lunapark, ER junction formation factor)
- SNRPD3 (small nuclear ribonucleoprotein D3 polypeptide)
- IFT46 (intraflagellar transport 46)
- GALNT15 (polypeptide N-acetylgalactosaminyltransferase 15)
- PI4K2B (phosphatidylinositol 4-kinase type 2 beta)
- SCHIP1 (schwannomin interacting protein 1)
- GPR12 (G protein-coupled receptor 12)
- C1GALT1 (core 1 synthase, glycoprotein-N-acetylgalactosamine 3-beta-galactosyltransferase 1)
- IRAK4 (interleukin 1 receptor associated kinase 4)
- TSEN54 (tRNA splicing endonuclease subunit 54)
- ARHGDIA (Rho GDP dissociation inhibitor alpha)
- ENPP2 (ectonucleotide pyrophosphatase/phosphodiesterase 2)
- WASHC2C (WASH complex subunit 2C)
- GOLM1 (golgi membrane protein 1)
- FTSJ3 (FtsJ homolog 3)
- XG (Xg glycoprotein)
- ETFDH (electron transfer flavoprotein dehydrogenase)
- USP15 (ubiquitin specific peptidase 15)
- ATP8A2 (ATPase phospholipid transporting 8A2)
- MTM1 (myotubularin 1)
- TEAD1 (TEA domain transcription factor 1)
- ENTPD4 (ectonucleoside triphosphate diphosphohydrolase 4)
- TBX22 (T-box 22)
- C2H9ORF30 (chromosome 2 open reading frame, human C9orf30)
- RAB38 (RAB38, member RAS oncogene family)
- ADAMTS20 (ADAM metallopeptidase with thrombospondin type 1 motif 20)
- DNAJC13 (DnaJ heat shock protein family (Hsp40) member C13)
- LOC101748254 (D-beta-hydroxybutyrate dehydrogenase, mitochondrial-like)
- GRIA2 (glutamate ionotropic receptor AMPA type subunit 2)
- IFNAR1 (interferon alpha and beta receptor subunit 1)
- YAF2 (YY1 associated factor 2)
- GALNT11 (polypeptide N-acetylgalactosaminyltransferase 11)
- SUSD1 (sushi domain containing 1)
- TDO2 (tryptophan 2,3-dioxygenase)
- RAB36 (RAB36, member RAS oncogene family)
- TSHZ2 (teashirt zinc finger homeobox 2)
- PRKAG2 (protein kinase AMP-activated non-catalytic subunit gamma 2)

Predicted targets, score 90 to 100 (15):
C1orf94, CUL2, FAM155A, GABPB1, GABRG1, GPN3, IPPK, MEOX2, ROR1, STRIP2, TENM1, TMEM27, YAE1D1, ZBTB24, ZFC3H1

Transcript models since retired from RefSeq, score 80 or more (32):
XM_004943520, XM_004949222, XM_015277237, XM_015278191, XM_015278649, XM_015278701, XM_015281234, XM_015281336, XM_015281338, XM_015281398, XM_015283026, XM_015283508, XM_015283509, XM_015283510, XM_015283511, XM_015283512, XM_015283514, XM_015283515, XM_015283520, XM_015283865, XM_015285306, XM_015286755, XM_015288386, XM_015288389, XM_015288390,
XM_015291426, XM_015291427, XM_015291782, XM_015297840, XM_015298265, XM_015299314, XM_421281

microRNA: gga-miR-215-3p
